Organism: Homo sapiens
Source: DisGeNET, all sources
Class: Finding

Score 0.1 to 0.3 (8):
ACTG1, ATP1A3, COCH, TNNI3, SPRY2, FBXO7, VSX1, HJV

Disease: Young adult onset
UMLS: C3554568
